ADP transmembrane transporter activity (GO:0015217)
Mus musculus, miEAA, GO Annotations indirect mature

microRNAs (10):
mmu-miR-709, mmu-miR-10b-5p, mmu-miR-10a-5p, mmu-miR-1199-5p, mmu-miR-1839-5p, mmu-miR-3095-3p, mmu-miR-1912-3p, mmu-miR-339-5p, mmu-miR-298-5p, mmu-miR-741-3p
